# peptidyl-serine phosphorylation

Organism: Schizosaccharomyces pombe
Source: Gene Ontology annotations
Aspect: biological process
Evidence codes: IGI genetic interaction

The phosphorylation of peptidyl-serine to form peptidyl-O-phospho-L-serine.

Genes annotated directly (1):
- dsk1 (SR protein-specific kinase Dsk1): involved in, IGI with bpb1 PMID:26167880

Identifier: GO:0018105
Parent terms: is a protein phosphorylation
